Gene set: cell-cell junction organization (GO:0045216)
Species: Drosophila melanogaster
Database: FlyEnrichr library GO Biological Process GeneRIF
Set type: genes linked to the term through PubMed papers that mention both

Genes (17):
bou, cno, CYLD, Fife, ICA69, Lrp4, mesh, Npl4, PlexA, Rab2, Rab4, Rap1, Sema1a, Ssk, Syn, Tsp2A, Ufd1
